positive regulation of NK T cell differentiation (GO:0051138)
Mus musculus, miEAA, GO Annotations indirect mature

microRNAs (19):
- mmu-miR-15a-5p
- mmu-miR-17-5p
- mmu-miR-196a-5p
- mmu-miR-196b-5p
- mmu-miR-3100-3p
- mmu-miR-324-3p
- mmu-miR-340-5p
- mmu-miR-377-3p
- mmu-miR-425-5p
- mmu-miR-466d-5p
- mmu-miR-466f-3p
- mmu-miR-466i-5p
- mmu-miR-466k
- mmu-miR-466l-5p
- mmu-miR-466q
- mmu-miR-467f
- mmu-miR-542-3p
- mmu-miR-669c-3p
- mmu-miR-9-5p
